# Sox2 (SRY (sex determining region Y)-box 2)

Organism: Mus musculus
Source: DoRothEA
Confidence scale: A (highest, curated) to E (lowest, predicted from motifs or co-expression)

Confidence A, negative mode of regulation (2):
Isl1, Rho

Confidence A, positive mode of regulation (8):
- Abcc6 (ATP-binding cassette, sub-family C member 6)
- Ccnd1 (cyclin D1)
- Dlgap1 (DLG associated protein 1)
- Gli2 (GLI-Kruppel family member GLI2)
- Gli3 (GLI-Kruppel family member GLI3)
- Hhat (hedgehog acyltransferase)
- Nanog (Nanog homeobox)
- Ntrk3 (neurotrophic tyrosine kinase, receptor, type 3)
